Organism: Homo sapiens
Source: Harmonizome dataset DisGeNET Gene-Disease Associations
Set type: disease
Association: gene-disease associations curated from genetic association studies
Measurement: genetic association by data aggregation from genome-wide association and other genetic association studies

Genes (70):
GHSR, CRHR1, GLP1R, FTO, PRR5-ARHGAP8, MCL1, SSTR4, SLC25A26, EFNA5, TAAR1, C1QL1, ADRA1A, HTR2C, RPS19, BDNF, APOB, LEP, PAX7, GGCT, SLC6A4, COMT, C9orf72, SLC2A1, SLC6A8, OCA2,
BMS1, OPN1SW, OPRM1, CALR, ALDH1A1, ANKK1, HTR2A, DST, PRX, ACACA, MC4R, MT-CO2, DRD2, SLC6A3, CRH, CALCR, EGF, PEA15, POMC, DPP4, ARHGAP8, GHRL, CYFIP2, FAAH, BRS3,
IFNG, GPR42, CXCR6, LINC02210-CRHR1, CLOCK, PAX3, HTR1A, LPAR2, DRD4, EDNRA, ACKR3, NUCB2, CIT, IFNA13, IFNA1, ADRA2B, CUBN, LEPR, IGF2, TPH1

Set: Bulimia
A form of anomalous eating behavior characterized by binge eating is followed by self-induced vomiting or other compensatory behavior intended to prevent weight gain (purging, fasting or exercising or a combination of these). (Human Phenotype Ontology, HP_0100739)
Link: https://www.disgenet.org/browser/0/1/0/C0006370
